Organism: Homo sapiens
Source: Harmonizome dataset CTD Gene-Disease Associations
Set type: disease
Association: gene-disease associations by manual literature curation
Measurement: association by literature curation

Genes (1483):
TNFRSF10A, EPO, TGFBR2, IFNA2, CASP3, BCL2, TNF, ABCB1, BAX, CYP3A4, FOS, FAS, IL6, TP53, CAT, PRL, VEGFA, CCL2, IL1B, SLC22A2, NOS2, EGR1, IFNG, PTGS2, MAPK1,
CASP9, CDKN1A, MAPK3, AKT1, CASP8, BCL2L1, JUN, CASP7, SOD2, RELA, NR3C1, CCND1, CYP2D6, TGFB1, GSK3B, BIRC5, IL2, NFKBIA, IL10, CDKN1B, TNFSF10, NFKB1, DDIT3, GSTP1, CXCL8,
EDN1, MPO, REN, CTNNB1, FASLG, BDNF, NOS3, KCNH2, ABCG2, SERPINE1, ABCB11, MYC, MCL1, TNFRSF10B, PARP1, AGT, SOD1, MAPK14, CCNB1, NPPA, FGF2, RB1, MMP2, IGF1, MAPK8,
CYP1A1, TYMS, ABCC2, IL4, HMOX1, ABCC1, CYP1A2, PCNA, DRD2, PENK, IL1A, SGK1, TYMP, VCAM1, EGFR, H2AX, ICAM1, CYCS, CREB1, CDK1, CCNA2, FSHB, MMP9, NR1I2, GADD45A,
NPPB, POMC, CYP3A5, CFLAR, XIAP, STAT3, ALDH1A1, MDM2, SLC22A7, TH, EIF4EBP1, LHB, CASP6, ABCC4, BAD, ABCC3, CYP2C9, CCND2, GJA1, BID, CCL3, BCL2L11, GH1, HSPA5, CDK2,
CCND3, PPARG, MAP2K1, S100A9, SLC6A4, NPY, TGFB2, CASP2, PRKCB, CLU, VIM, SLC22A1, CCL5, ALB, BTG2, SCD, TAGLN, CXCL1, MYH7, DUSP1, CRH, TIMP2, CSF2, SPP1, AVP,
CDKN2A, UGT1A1, CXCL10, GAD1, CDK5, CCNE1, ERBB2, HMGCS1, MGMT, ADRB1, LEP, C3, HTR2C, FN1, ATF3, CD44, TIMP1, CDK4, MKI67, FDFT1, CYP2C8, CDH1, AIFM1, EGR2, INS,
ATP1A1, BAK1, GFAP, ATP2A2, TNFAIP3, COL1A1, CEBPB, S100A8, COMT, MTOR, PPARGC1A, THBS1, ATF4, EIF2AK3, CDKN1C, GSTM1, INHBA, MAP2K2, TAC1, FOSB, HSPB1, CTSD, JUNB, PPP3CA, GPX1,
PRKCD, IL18, PLAT, PPP1R15A, G6PD, CYP2C19, SERPINB2, MAPK9, DRD1, CYP2B6, NUPR1, NTRK2, IGFBP3, BNIP3, F3, TFAP2A, HSPD1, KDR, G0S2, RGS2, E2F1, BIRC3, ARC, STMN1, LCN2,
IGFBP1, LDLR, ODC1, UCP1, DBH, PRKCA, DPYD, UGT1A6, PLG, FASN, DKK1, NGF, MBP, CYP2E1, SLC2A3, POR, INHBE, RRM2, CAMK2A, GAPDH, MAP2K6, NR3C2, PTGS1, CASP1, STAT1,
CHEK2, ME1, SPARC, CYP19A1, NOS1, HRAS, UNG, RPS6, SELL, ADRB2, HSD11B1, TNFSF11, TIMP3, CHEK1, ATF2, GCLC, TNFRSF1A, HIF1A, ID2, ATM, PECAM1, RARA, PTK2, HSPA1A, TMPO,
CCN2, GADD45B, AKR1C3, BIRC2, GSK3A, RELN, GRIN2B, PRLR, HSP90AA1, TOP2A, IL5, GDF15, IRS1, CCN1, FLT1, SAT1, GNAS, APOE, TLR4, ATF5, BMP4, S100B, SLC22A3, INSIG1, IL1RN,
F2, CYP1B1, NQO1, MYH6, IGFBP5, MAOA, SREBF1, CEBPA, CREBBP, FADD, RAF1, KIF20A, CAMK4, MTHFD2, ADIPOQ, STAR, NFE2L2, DIABLO, PRC1, FADS2, TRIB3, PLA2G4A, GABRA1, KLF4, MAOB,
HBB, TSC22D3, APAF1, GPX2, GUCY1B1, TMEM97, BBC3, TRAF1, ESR1, DDIT4, IGF1R, ASS1, GRIA1, GSR, UBE2C, MSMO1, GNAI2, RPS6KB1, SULT1A1, AKT2, EGF, ASNS, SLC6A3, TCF7L2, SLC18A2,
IGFBP4, ABCC5, GAMT, IL23A, DUSP10, CDC25A, TXNIP, PPP1R1B, NR1I3, CCNE2, CCNB2, IL13, HMGCR, BCL3, ALAS2, TNNI3, TFPI, CASP12, GATA3, FKBP5, CTSL, AR, TFRC, SLC22A6, NUSAP1,
GPX3, APP, BRCA1, MCM4, PHLDA2, PSAT1, VDR, KAT2B, NR0B2, TRH, ECI1, CRYAB, SNCA, ABCA1, BUB1B, EGR3, CXCR4, ACHE, VLDLR, HBEGF, HSPA9, SLC22A5, SRC, CTSB, TPD52,
S100A4, CRP, CPT1A, CA2, ENPP2, PDE4B, CAV1, BTG1, BECN1, CREM, PMAIP1, CD14, ACTA2, FOXO1, SESN1, FCGR2B, CDC6, CYBA, ADM, ACE, PROC, NQO2, CD36, CYP11A1, CPT2,
ELK1, CHUK, UGT1A8, TERT, NRP1, NAMPT, PPARA, CCNG1, DEPP1, UGT2B17, LMNA, LMNB1, RAD50, WIPI1, PLCB1, SLC1A1, GCLM, CP, MAP1LC3B, MCAM, PHLDA1, IGF2, KRT8, F2R, ADRA2A,
ERBB3, H4C3, TK1, PSAP, TNFSF9, ABL1, FOSL2, HMGCS2, SLC22A8, COL3A1, NFE2L1, PTK2B, EDNRB, HSPA1B, MT1A, ITGA2, FANCG, RFC3, HOMER1, IL1R1, DHFR, SLC30A1, HADH, GARS1, PRDX2,
ECH1, CNR1, CD38, CX3CL1, CDKN2C, ECHS1, TRIM22, MMP13, CDK7, PF4, LPL, JUND, XBP1, YWHAE, CLCN3, GSTT1, CCL20, COL2A1, IL15, FHL1, HGF, MAPT, AGR2, SP1, DBN1,
CALR, SDC2, VCAN, CCNG2, SRGN, HSPA8, TNFRSF11B, NDUFS8, PRKACB, TP53INP1, FANCD2, HTR2A, CDC20, NREP, SLC29A1, LBP, PTEN, ANXA2, RHOA, LIF, HMGB2, BHLHE40, GSN, ADORA2A, CXCL2,
GFRA1, KPNA2, KIF23, MAF, CYBB, RAC1, CTSK, HTR1B, DRD3, BCL2L2, RRM2B, COL1A2, ACACA, RGS4, DUSP6, EPHX1, CALD1, XDH, FABP1, TLR2, ITPR1, HMMR, MYB, EPCAM, TXN,
EIF2A, HPRT1, CCR5, IL12B, GABRG2, FDPS, IER3, ANXA4, GAL, WEE1, AURKA, EIF2S1, S100A10, SMAD7, NR2F1, ANXA1, NGFR, FADS1, MAP3K1, HERPUD1, NUDT4, AURKB, CYB5A, SERPINA3, BARD1,
LMCD1, GCH1, NR4A1, CALB1, GRIA2, ACTG2, CAPN2, EIF4E, CHGA, SLC16A1, CASP4, SLC12A3, SLC2A4, AQP3, NR4A2, PDIA3, MT2A, PHF1, SKP2, GPNMB, ABCB4, CPE, BDKRB1, C1R, PGR,
GEM, C1QA, TFPI2, MVP, TEK, IL3, TCF3, LOX, ZFP36L1, G6PC1, CDC42, ERN1, CSF1, VGF, IL12A, RUNX1, SLC1A4, MT-CO1, CES2, SELP, KCNA1, COL6A1, APOD, PIK3R1, THY1,
CDK6, DCN, JAK1, BRCA2, MCM5, ATP7A, XRCC5, BCAT1, COL6A3, ASL, CEBPD, SFXN1, ST13, ACO2, SUV39H1, TPI1, FANCI, BIK, TF, GRIN1, DDC, MKNK2, CDKN3, PLK1, DBF4,
TNC, CARS1, ERBB4, POU2F1, HTRA2, CDCA3, FHL2, REL, PKM, RAD51, KLF9, HSF1, GHR, EZH2, LAMC2, ESR2, MMP3, BASP1, CDCA7, NPY1R, CDA, MT-CO2, TXNRD1, IGFBP2, RGS8,
FOSL1, SERINC3, INHA, PIK3R3, COL4A2, KRT18, ZEB1, SDC1, RASGRF1, PCCB, AKR1C1, GLDC, TRIM2, RRAS2, RBPMS, SLC31A1, SLC27A2, IL6R, RACGAP1, JAK2, ALDH2, ERCC1, APOB, ALOX5AP, PER1,
SLC23A2, NBN, SHMT1, GRPEL1, PDPK1, GRIK2, AMY1A, AOX1, NAT1, COX5A, EIF4A2, F8, MAD2L1, NOX4, CITED2, DBI, HRH1, GBP2, ADCY9, LHX2, SDHC, NPTX2, ZMYND8, MCM2, PHYH,
GOT2, DNMT1, CCNF, ERRFI1, CLCN4, SRXN1, NFKB2, NEDD9, CHAC1, ARHGAP5, ASIC2, LAMA3, GRIN2A, UGT1A9, A2M, CD24, GRM1, RPS6KA1, CBR1, STIP1, RELB, SLC31A2, FBP1, FUCA1, KLHL28,
IL15RA, PTTG1, GAD2, PPL, MELK, RPS19, MAP2, SLC19A1, PFKFB3, PRKCZ, NTS, HMGB1, FGFR1, BGLAP, GDPD3, TJP3, WNK1, SLBP, KCNJ3, CENPF, MAP1B, BTG3, FDXR, NDRG1, PDXK,
CAMK2D, MT1G, TOB1, FANCC, CTH, C1S, SELE, BMP2, CALCA, DCLK1, NINJ1, CD68, ALDOC, FOXO3, NEXN, OSBPL10, AHR, SLC20A1, HSPA2, PAWR, XPC, SQLE, HAVCR1, ADORA1, GDNF,
CYP17A1, CADPS2, AP1S1, COX6A1, DBT, SRPX, TFF1, BAG1, PSRC1, STC1, GADD45G, KLF6, TJP1, PLAUR, RARB, PRNP, RBM17, CIDEA, MALAT1, HMGA2, SESN2, TGFBR1, FGFR3, ACADL, CSNK2A1,
SLC39A8, KCNA5, BUB1, CYLD, PMP22, VDAC1, MIR23A, SLCO4C1, PTPN11, MAP2K4, HTRA1, BAG3, GPT, SLC22A4, VIP, CD47, BSCL2, PPM1A, APOA1, HSD17B4, SLC5A5, GAP43, DPP4, RET, PTGES,
HBP1, CHN1, GRIA3, COL11A1, NR2F2, MAP2K3, ARG1, MAFF, MAP4, DMAC2L, PDCD5, BCR, PSIP1, AZGP1, PCOLCE, PPP1CB, KRT19, UCP2, TXN2, MAPK10, MUC1, CDC25C, MGLL, GAB1, KNSTRN,
HPCAL1, GBP1, RPL6, S100A11, EIF5A, RASD1, BIRC6, FPR1, DOK4, EFNB3, DHCR24, ITGB1, HTR1A, PHLDA3, CXCL5, GART, HDAC4, SMAD3, PERP, PPBP, FNBP1, ARF1, EPHX2, CEACAM1, MAP1A,
FANCL, AP2B1, BUB3, DCAF8, ARPP21, BET1L, ENC1, CD4, GZMA, GPSM2, IDH2, TTK, MEF2A, PRKCG, PPIB, NASP, ETS2, DUT, WNT5A, EXO1, HDAC1, SMAD2, SNRPA1, TSHB, SLC25A19,
CKB, UGT1A10, AKR7A3, NCOA1, TGM2, GCG, SLC1A2, SLC1A5, DUSP4, RIPK1, DLG1, MAP4K4, CRIP2, CMBL, NDUFS1, IL2RA, RGS16, RORA, POU5F1, MEF2C, AKAP12, HELLS, CKM, SLC9A1, SIVA1,
TNFRSF1B, ALDOA, HPN, OTC, SLC5A3, EIF1, SLC25A1, BRAF, NT5E, NES, MCM7, ACTA1, IFRD1, ARG2, B2M, LSS, DNAJB9, CSF3, SORBS1, STAT5A, DDB2, HRK, KCNJ2, NRF1, GLS,
PCSK2, UQCR11, RGL1, FGA, LGALS1, KLF2, DMD, ISG15, MGST1, COX5B, KRT7, CACNA1C, CHI3L1, EMP3, FBN1, RETN, BMP7, ADA, GSTA1, RFTN1, MED13L, SIRT1, ESD, GLRX, NOTCH1,
CDH2, OPRM1, INSR, SOX4, CST3, ITGB7, THNSL2, SDHD, MLLT3, CIDEB, SATB1, DCXR, CD8A, COA7, IDI1, DNAJB1, RHOB, FMO1, SDC4, MYL9, HSP90B1, GAST, SERPINB5, HOXA1, EPOR,
PRKACA, MMP14, PVALB, RAMP1, PDLIM7, ATP6V1A, ENPP1, IRF9, GAS1, FBXO32, ABCC6, LIPC, ATP5F1C, WIF1, PIDD1, CCAR1, SRI, ALAS1, TPD52L1, NCF1, CSRP3, KLK3, CFB, BCL6, STX8,
RNF113A, AQP2, EPHA4, KNL1, CD83, TENT5C, ASIC1, DUSP3, IKBKB, SOD3, TPM1, TTR, NTF3, KLF5, RXRG, STC2, ADAMTS1, BDKRB2, AKR1B1, XRCC3, KIFC1, DRD4, IGFBP7, ADRA1D, BACH1,
MDK, PTPN13, HTR1D, PIK3C2A, MFN1, SLC28A2, HSD17B2, AKR1C2, GSTA2, MIR150, RHOT2, MMP1, MTUS1, GRB10, ACKR3, NCAPH, TCF19, PLK4, ADK, ELF3, CDC42EP3, XRCC4, CD81, GSTM3, FGD4,
CCKBR, SNAP25, BCL2A1, EEF1G, SRM, KLRK1, CERS4, CPN1, MAP3K12, PPP1R2, RAI14, CKS2, PPARD, LDHB, KIT, SOCS2, LGALS3, ITGB5, WARS1, TNFRSF19, MYH10, CALM1, SIGMAR1, PDGFRB, RGS10,
DEK, CD34, SARS1, UCK2, FAM107A, FRMD4A, MAPK7, EEF1A1, HP, PKLR, GRN, GJB1, AGTR1, PSMB1, NCOA3, DFFA, UBE2I, MX1, SERPING1, MTR, RPAIN, TRIM26, MARCKS, NCF2, PTCH1,
CDT1, RARG, ADH4, BRIP1, CSTA, ATP5MC3, HMGN3, INA, GPLD1, GPR137B, COX7B, DAP3, FGF1, UCHL1, PRKAA1, PTP4A1, MSH2, LTF, RUNX2, ASAH1, LCK, CD69, SFTPB, GNAI1, S100P,
ADD3, ALDH3A1, SQSTM1, GLUL, PRKCE, FXYD3, CENPU, SCARF2, ATP5F1B, CXCL9, ATP1B1, GSTZ1, BMAL1, STAT6, SLC8A1, CA3, FZD5, REEP6, FOXP3, COX17, TPMT, PRKCI, NAP1L1, NFAT5, TACC3,
PPP2CA, HSD11B2, MET, SRD5A1, CDKN2B, SYT5, RSRC1, MOK, COX11, KIF1B, SERPINE2, NUCLEOLIN, MIR21, CCNH, MEST, CD151, SLC67A1, ID3, CYP26A1, UGT2B7, PLAU, HSPA1L, HMOX2, PPP1R12A, SMAD4,
TNFRSF9, MYBL2, PARK7, SLPI, MIR497, TGFB3, UGT1A3, TGFA, ANXA5, SERPINI1, TFAP2C, RPA1, UBE2D3, GGH, LTBR, CSE1L, PKP2, CD274, CLGN, DTYMK, PPP2R2A, RTN4, SOCS1, RBL1, TMEFF1,
PSPC1, DDX50, KCNMA1, POLE2, SPTAN1, NFIB, UGT2B15, ATP5F1E, S100A6, CACNA1A, GFRA2, KCNK1, DPYSL3, OXCT1, RHOQ, NEFH, PPIA, SLCO2B1, DGAT1, CENPA, SPC25, KLK2, KCNMB4, AIF1L, ADCY7,
ABHD2, MMD, LRRFIP1, MMUT, PLPP1, NME4, IL17RB, SPARCL1, NFATC3, ELOVL6, PYGL, CYP3A7, ATP2B1, ANGPTL4, PLIN2, TMEM267, RAPGEF4, NDUFV2, DLC1, CISH, PRIM2, HSDL2, LPIN1, ADCY8, PLCL1,
HDAC9, QKI, F7, NDRG2, EIF3A, UQCRC2, HNRNPDL, FSCN1, TMT1A, COL7A1, NR1H3, CANX, TGIF1, CPSF6, SLC25A11, COL6A2, DSC2, DHRS2, SLC46A1, E2F3, DUSP8, ITGA5, ZWINT, CD40LG, ACSL3,
TAP1, MCM6, PIWIL2, PROS1, SPTBN1, CYP4A11, LHCGR, GGT1, ASPM, E2F8, FSHR, ACAA1, MAP3K7, SLC15A1, GCHFR, CRIP1, CCL8, UQCRC1, MASP1, GABRE, PCSK1, WNT10A, NRIP3, HSPE1, CDK14,
GOT1, GPX4, PIR, ATRX, ALPL, HLA-B, IFI30, H2BC21, IRAK2, ARHGDIB, DUSP2, HAO2, CFD, COL18A1, SFN, ACAT2, EIF5, ACP5, GATA4, AREG, EPRS1, EIF1AX, TMEM185B, NID1, STAT5B,
NRG1, HIGD1A, OXT, DLAT, CCNL1, SUCLG1, PBK, CD74, GINS1, MSH6, MIR17, PCK1, TKT, TCF4, HDC, ARL6IP5, CHAF1A, PCDH7, APLN, CEP57, NDUFS2, HLA-A, TUBB3, DEPTOR, CFTR,
BOK, RGS3, RAD51C, CTNNA1, SPON1, RAD23B, PGRMC1, KIF2C, SCGB1D2, NAT2, SULT2A1, PON1, KCND3, ART3, TRERF1, DNASE1, AGTRAP, GASK1B, PLEKHA5, ANP32A, BDH1, FAH, BLM, SLC2A2, EMP1,
PCK2, SLC3A2, ERCC5, BAMBI, LOXL2, PIGA, EIF4A1, XRCC1, MMP7, SPHK1, SLC17A7, FNDC4, KIF14, BORA, ETV6, EIF4G3, CCL7, SUB1, KCNAB1, SAMHD1, RNF19B, PXDN, FOXA1, IVNS1ABP, RAB31,
TUBA1A, TAT, MME, MT1X, VEGFC, PDIA6, CCK, NPVF, PLEKHG1, TMEM200A, PLCG1, DNMT3B, RGS17, ABHD1, ARL6IP1, DNAJC9, LTBP2, KDM4B, TMTC2, PPIF, ITGB6, OLFML3, RACK1, CREB5, RYR2,
SLC44A1, TNFAIP8, IFITM1, PARP2, STK17A, SORT1, E2F2, ZBTB16

Gene set: Fatigue
A subjective feeling of tiredness characterized by a lack of energy and motivation. (Human Phenotype Ontology, HP_0012378)
Link: http://ctdbase.org/detail.go?type=disease&acc=MESH:D005221
